Transcription factor: ERG (ETS transcription factor ERG)
Species: Homo sapiens
Database: DoRothEA
Confidence scale: A (highest, curated) to E (lowest, predicted from motifs or co-expression)

Confidence A, negative mode of regulation (2):
FGF2, ICAM1

Confidence A, positive mode of regulation (10):
CDH5, ENG, MMP9, VIM, NOS3, ICAM2, VWF, HMOX1, MMP3, TMPRSS2
